PMC3728595-srep02327-s1.pdf-1623-ZEB2 ZEB2
Homo sapiens, Enrichr library Rummagene transcription factors

Study: PMC3728595
Set type: gene sets mined from supplementary tables of open-access papers
Resource: https://rummagene.com/

Genes (124):
ADAP1, AGAP2, ANKZF1, AP2A1, ASXL1, ATP11A, BIN1, BTLA, CACNA1I, CARD11, CARMIL2, CFD, CHST15, CLCN7, CLEC2D, COL18A1, COL19A1, CUX1, CYLD, DCAF8, DDHD2, DEF6, DENND1C, DENND2D, DPP4,
DTX4, ETS2, FAM110A, FAM219B, FCRL3, FCRL5, FHIP2B, FOSL2, FOXP1, GAPT, GLIPR1, HDAC7, HLA-DQB1, HLA-DQB2, HOOK3, IFNGR1, IL11RA, INPP4B, KANSL3, KIAA0513, KIF2A, LILRA1, LILRA2, LILRA3, LILRA4,
LILRA6, LILRB1, LILRB2, LILRB5, LST1, LTBP4, LYL1, MAP3K3, MAP3K8, MAPK14, MPRIP, NCF2, NEK6, NFRKB, NPL, NR2C1, NT5E, OFD1, PASK, PDCD4, PDE3B, PDE4DIP, PLEKHA1, PLPP5, PLXNB2,
POU6F1, PSIP1, PYGL, RALGDS, RHPN1, RNF130, RNF144B, RNPEP, RPS15A, RRP12, RTKN2, SH2D1A, SLAMF6, SLC16A3, SLC24A4, SLC26A11, SNX22, SQSTM1, STK35, SULF2, SYNGAP1, TAGLN, TBC1D4, TET3, TIGIT,
TLR2, TNFRSF25, TRAF5, TSPYL2, TTC3, TTC9, TUT4, UNC119, VAMP2, VASH1, VAV2, WDR59, ZC3H12D, ZEB1, ZNF117, ZNF490, ZNF595, ZNF708, ZNF716, ZNF718, ZNF726, ZNF728, ZNF732, ZNF90
